GO term: eye photoreceptor cell differentiation
Species: Homo sapiens
Database: Gene Ontology annotations
Description: The process in which a relatively unspecialized cell acquires the specialized features of a photoreceptor cell, as found in the eye, the primary visual organ of most organisms.
Identifier: GO:0001754
Parent terms: is a photoreceptor cell differentiation; part of eye morphogenesis
Child terms with annotated genes: eye photoreceptor cell development (17); camera-type eye photoreceptor cell differentiation (13)
Aspect: biological process
Evidence codes: IGI genetic interaction; ISS sequence or structural similarity

Genes annotated directly (4):
- AGTPBP1 (ATP/GTP binding carboxypeptidase 1): involved in, ISS
- NKD1 (NKD inhibitor of Wnt signaling pathway 1): involved in, ISS PMID:15687260
- PPP2R3A (protein phosphatase 2 regulatory subunit B''alpha): involved in, IGI with UniProtKB:A0A803JG39 PMID:15687260
- STAT3 (signal transducer and activator of transcription 3): involved in, ISS

Further genes annotated to more specific terms (22):
TULP1 THY1 DSCAM VEGFA PROM1 SOX9 CRB2 DZANK1 SAMD7 BBS4 SAMD11 MYO7A RP1 NRL TH RPGR RORB CEP290 OLFM3 SOX8 RDH13 SDK2
